Phenotype: Abnormality of the cardiovascular system
Species: Homo sapiens
Database: Human Phenotype Ontology gene annotations
Description: Any abnormality of the cardiovascular system.
Identifier: HP:0001626
Synonyms: Cardiovascular abnormality
Parent terms: is a Phenotypic abnormality
Child terms with annotated genes: Abnormality of the vasculature (2111); Abnormal cardiovascular system physiology (1569); Abnormal cardiovascular system morphology (2085); Abnormal cardiac test (7)
Further genes annotated only to more specific terms: 2903

Genes with this phenotype in their diseases (64):
- ATRX (ATRX chromatin remodeler): Cushing disease (ORPHA:96253, frequent)
- BAZ1B (bromodomain adjacent to zinc finger domain 1B): Williams syndrome (ORPHA:904, very frequent)
- BRAF (B-Raf proto-oncogene, serine/threonine kinase): Cushing disease (ORPHA:96253, frequent)
- BUD23 (BUD23 rRNA methyltransferase and ribosome maturation factor): Williams syndrome (ORPHA:904, very frequent)
- CDH23 (cadherin related 23): Cushing disease (ORPHA:96253, frequent)
- CDKN1C (cyclin dependent kinase inhibitor 1C): Silver-Russell syndrome due to a point mutation (ORPHA:397590, frequent)
- CLIP2 (CAP-Gly domain containing linker protein 2): Williams syndrome (ORPHA:904, very frequent)
- COL6A1 (collagen type VI alpha 1 chain): Bethlem myopathy 1A (OMIM:158810)
- CRPPA (CDP-L-ribitol pyrophosphorylase A): ISPD-related limb-girdle muscular dystrophy R20 (ORPHA:352479, frequent)
- DIS3L2 (DIS3 like 3'-5' exoribonuclease 2): Perlman syndrome (OMIM:267000)
- DNAJC30 (DnaJ heat shock protein family (Hsp40) member C30): Williams syndrome (ORPHA:904, very frequent)
- DYSF (dysferlin): Miyoshi myopathy (ORPHA:45448)
- EIF4H (eukaryotic translation initiation factor 4H): Williams syndrome (ORPHA:904, very frequent)
- ELN (elastin): Williams syndrome (ORPHA:904, very frequent)
- FBN1 (fibrillin 1): Neonatal Marfan syndrome (ORPHA:284979, very frequent)
- FKBP6 (FKBP prolyl isomerase family member 6 (inactive)): Williams syndrome (ORPHA:904, very frequent)
- FLCN (folliculin): Potocki-Lupski syndrome (OMIM:610883)
- FLI1 (Fli-1 proto-oncogene, ETS transcription factor): Paris-Trousseau thrombocytopenia (ORPHA:851, frequent)
- FLNB (filamin B): Larsen syndrome (ORPHA:503, occasional)
- FLNC (filamin C): FLNC-related handgrip and calf weakness-distal myopathy (ORPHA:63273, occasional)
- FUCA1 (alpha-L-fucosidase 1): Fucosidosis (ORPHA:349, frequent)
- FXN (frataxin): Friedreich ataxia 1 (OMIM:229300); Friedreich ataxia 2 (OMIM:601992)
- GeneID:105259599: Silver-Russell Syndrome 1 (OMIM:180860)
- GNB5 (G protein subunit beta 5): GNB5-related intellectual disability-cardiac arrhythmia syndrome (ORPHA:542306, very frequent)
- GTF2I (general transcription factor IIi): Williams syndrome (ORPHA:904, very frequent)
- GTF2IRD1 (GTF2I repeat domain containing 1): Williams syndrome (ORPHA:904, very frequent)
- GTF2IRD2 (GTF2I repeat domain containing 2): Williams syndrome (ORPHA:904, very frequent)
- HBB (hemoglobin subunit beta): Beta-thalassemia intermedia (ORPHA:231222, occasional)
- HIC1 (HIC ZBTB transcriptional repressor 1): Miller-Dieker syndrome (ORPHA:531, frequent)
- HMGA2 (high mobility group AT-hook 2): Silver-Russell syndrome due to a point mutation (ORPHA:397590, frequent)
- HSPB8 (heat shock protein family B (small) member 8): myopathy, myofibrillar, 13, with rimmed vacuoles (OMIM:621078, 1/1)
- IGF2 (insulin like growth factor 2): Silver-Russell syndrome due to a point mutation (ORPHA:397590, frequent); Silver-Russell Syndrome 1 (OMIM:180860)
- KRAS (KRas proto-oncogene, GTPase): Oculoectodermal syndrome (ORPHA:3339, frequent)
- LDB3 (LIM domain binding 3): Late-onset distal myopathy, Markesbery-Griggs type (ORPHA:98912, occasional)
- LIMK1 (LIM domain kinase 1): Williams syndrome (ORPHA:904, very frequent)
- METTL27 (methyltransferase like 27): Williams syndrome (ORPHA:904, very frequent)
- MMP14 (matrix metallopeptidase 14): Multicentric osteolysis-nodulosis-arthropathy spectrum (ORPHA:371428, frequent)
- MMP2 (matrix metallopeptidase 2): Multicentric osteolysis-nodulosis-arthropathy spectrum (ORPHA:371428, frequent)
- MT-TE (mitochondrially encoded tRNA glutamic acid): Mitochondrial myopathy with reversible cytochrome C oxidase deficiency (ORPHA:254864, occasional)
- MTRR (5-methyltetrahydrofolate-homocysteine methyltransferase reductase): Methylcobalamin deficiency type cblE (ORPHA:2169, occasional)
- NCF1 (neutrophil cytosolic factor 1): Williams syndrome (ORPHA:904, very frequent)
- NR3C1 (nuclear receptor subfamily 3 group C member 1): Cushing disease (ORPHA:96253, frequent)
- PAFAH1B1 (platelet activating factor acetylhydrolase 1b regulatory subunit 1): Miller-Dieker syndrome (ORPHA:531, frequent)
- PIK3CA (phosphatidylinositol-4,5-bisphosphate 3-kinase catalytic subunit alpha): Cowden syndrome 5 (OMIM:615108)
- PLAG1 (PLAG1 zinc finger): Silver-Russell syndrome due to a point mutation (ORPHA:397590, frequent)
- PLEC (plectin): Plectin-related limb-girdle muscular dystrophy R17 (ORPHA:254361, very rare)
- RAI1 (retinoic acid induced 1): Potocki-Lupski syndrome (OMIM:610883)
- RFC2 (replication factor C subunit 2): Williams syndrome (ORPHA:904, very frequent)
- SDHA (succinate dehydrogenase complex flavoprotein subunit A): Isolated succinate-CoQ reductase deficiency (ORPHA:3208, frequent)
- SDHAF1 (succinate dehydrogenase complex assembly factor 1): Isolated succinate-CoQ reductase deficiency (ORPHA:3208, frequent)
- SDHB (succinate dehydrogenase complex iron sulfur subunit B): Isolated succinate-CoQ reductase deficiency (ORPHA:3208, frequent)
- SDHD (succinate dehydrogenase complex subunit D): Isolated succinate-CoQ reductase deficiency (ORPHA:3208, frequent)
- SPTBN1 (spectrin beta, non-erythrocytic 1): developmental delay, impaired speech, and behavioral abnormalities (OMIM:619475, 1/29)
- SSR4 (signal sequence receptor subunit 4): SSR4-CDG (ORPHA:370927, occasional)
- STX1A (syntaxin 1A): Williams syndrome (ORPHA:904, very frequent)
- TBL2 (transducin beta like 2): Williams syndrome (ORPHA:904, very frequent)
- TF (transferrin): Congenital atransferrinemia (ORPHA:1195, occasional)
- TMEM270 (transmembrane protein 270): Williams syndrome (ORPHA:904, very frequent)
- TP53 (tumor protein p53): Cushing disease (ORPHA:96253, frequent)
- TRMU (tRNA mitochondrial 2-thiouridylase): Mitochondrial myopathy with reversible cytochrome C oxidase deficiency (ORPHA:254864, occasional)
- USP48 (ubiquitin specific peptidase 48): Cushing disease (ORPHA:96253, frequent)
- USP8 (ubiquitin specific peptidase 8): Cushing disease (ORPHA:96253, frequent)
- VPS37D (VPS37D subunit of ESCRT-I): Williams syndrome (ORPHA:904, very frequent)
- YWHAE (tyrosine 3-monooxygenase/tryptophan 5-monooxygenase activation protein epsilon): Miller-Dieker syndrome (ORPHA:531, frequent)

Genes in whose patients this phenotype was looked for and not seen (3):
- DSP : arrhythmogenic cardiomyopathy with wooly hair and keratoderma (OMIM:605676, 0/2)
- VMA21 (vacuolar ATPase assembly factor VMA21): X-linked myopathy with excessive autophagy (OMIM:310440, 0/45)
- PKHD1L1 (PKHD1 like 1): autosomal recessive nonsyndromic hearing loss 124 (OMIM:620794, 0/1)
